Organism: Danio rerio
Source: Alliance of Genome Resources curated wild-type expression
Aspect: zebrafish anatomy

Genes expressed here (29):
- phox2a (paired like homeobox 2A): (Pharyngula:Prim-5, RNA in situ) PMID:17088561; (Pharyngula:Prim-5, RNA in situ) PMID:10595509; 6 more
- trh (thyrotropin-releasing hormone): (Hatching:Long-pec, RNA in situ) PMID:29530929
- pitx3 (paired-like homeodomain 3): (Larval:Day 4, RNA in situ) PMID:18053265
- ucn1 (urocortin 1): (Hatching:Long-pec, RNA in situ) PMID:20533356; (Larval:Protruding-mouth, RNA in situ) PMID:20533356
- cxcr4b (C-X-C motif chemokine receptor 4b): (Pharyngula:Prim-15, RNA in situ) PMID:11731248; (Pharyngula:Prim-5, RNA in situ) PMID:11731248
- phox2bb (paired like homeobox 2Bb): (Hatching:Long-pec, RNA in situ) PMID:18071029; (Segmentation:20-25 somites, RNA in situ) PMID:10595509; 2 more
- ddc (dopa decarboxylase): (Larval:Protruding-mouth, RNA in situ) PMID:23940784; (Juvenile:Days 30-44, RNA in situ) PMID:20017209; 2 more
- pth2ra (parathyroid hormone 2 receptor a): (Larval:Day 6, RNA in situ) PMID:41406966
- pth1r (parathyroid hormone 1 receptor): (Larval:Day 6, RNA in situ) PMID:41406966
- atp7a (ATPase copper transporting alpha): (Larval:Protruding-mouth, RNA in situ) PMID:29867144
- pth2rb (parathyroid hormone 2 receptor b): (Larval:Day 6, RNA in situ) PMID:41406966
- gad1b (glutamate decarboxylase 1b): (Larval:Day 4, RNA in situ) PMID:24374659
- nr4a2b (nuclear receptor subfamily 4, group A, member 2b): (Larval:Protruding-mouth, RNA in situ) PMID:18822380; (Pharyngula:Prim-25, RNA in situ) PMID:18638558; 1 more
- dbh (dopamine beta-hydroxylase (dopamine beta-monooxygenase)): (Larval:Day 5, RNA in situ) PMID:39189071; (Larval:Day 6, RNA in situ) PMID:41406966; 20 more
- adra2a (adrenoceptor alpha 2A): (Adult, immunohistochemistry) PMID:18300261
- maoa (monoamine oxidase a): (Adult, RNA in situ) PMID:16917825
- prokr1b (prokineticin receptor 1b): (Larval:Day 5, RNA in situ) PMID:28648499
- chrna6 (cholinergic receptor, nicotinic, alpha 6): (Hatching:Long-pec, RNA in situ) PMID:19301390; (Larval:Protruding-mouth, RNA in situ) PMID:19301390; 1 more
- pink1 (PTEN induced kinase 1): (Adult, immunohistochemistry) PMID:20600915
- slc31a1 (solute carrier family 31 member 1): (Adult, RNA in situ) PMID:29867144; (Larval:Protruding-mouth, RNA in situ) PMID:29867144
- hcrtr2 (hypocretin receptor 2): (Hatching:Long-pec, RNA in situ) PMID:17182791
- mchr1a (melanin-concentrating hormone receptor 1a): (Adult, RNA in situ) PMID:19827161
- th (tyrosine hydroxylase): (Juvenile:Days 30-44, RNA in situ) PMID:20017209; (Hatching:Pec-fin, RNA in situ) PMID:16582438; 51 more
- mir34a (microRNA 34a): (Adult, RNA in situ) PMID:17711588
- nr4a2a (nuclear receptor subfamily 4, group A, member 2a): (Larval:Protruding-mouth, RNA in situ) PMID:18822380
- pyya (peptide YYa): (Larval:Protruding-mouth, RNA in situ) PMID:20943912
- hcrt (hypocretin neuropeptide precursor): (Larval:Day 5, immunohistochemistry) PMID:17182791
- crhb (corticotropin releasing hormone b): (Pharyngula:Prim-25, RNA in situ) PMID:17912740; (Larval:Protruding-mouth, RNA in situ) PMID:18985751; 3 more
- lmx1bb (LIM homeobox transcription factor 1, beta b): (Larval:Day 4, RNA in situ) PMID:18053265

Structure: locus coeruleus
The locus coeruleus is a widely projecting isthmal noradrenergic nucleus. It consists of between three and ten neurons, most of which have multiple, bilaterally projecting axons.
Identifier: ZFA:0000539
Synonyms: loci coeruleus
Parent terms: is a hindbrain nucleus; part of medulla oblongata
